phosphorylated
Homo sapiens, Harmonizome dataset GeneRIF Biological Term Annotations

Set type: biological term
Association: gene-biological term associations from literature-supported statements describing functions of genes
Measurement: association by literature curation

Genes (751):
ABCA1, ABI1, ABL1, ACACA, ACACB, ACVR1, ADAM17, ADD1, ADRB2, ADRM1, AGO2, AGTR1, AHR, AKT1, AKT1S1, AKT2, AKT3, ALK, APBB1, APC, APOBEC3G, APOE, APOH, APP, APPL1,
AQP2, AQP4, AR, ARHGAP32, ARHGAP33, ARHGAP35, ARHGDIB, ARHGEF12, ARHGEF2, ARL8B, ARRB1, ARRB2, ARRDC3, ATF2, ATF3, ATF6, ATG13, ATM, ATP2C1, ATP5F1B, ATP7B, ATR, ATXN1, AURKA, AURKB,
AVPR2, AXIN1, BACE1, BACH2, BAD, BAG2, BAIAP2, BAK1, BARD1, BAX, BAZ1B, BCAR1, BCCIP, BCHE, BCL2, BCL2L1, BCL6, BCR, BID, BIRC5, BLK, BLM, BLNK, BNIP3, BORA,
BRCA1, BRD4, BRIP1, BTK, BTRC, BUB3, CAMK4, CASP3, CASP8, CASQ2, CAV1, CBL, CBLL1, CCDC86, CCN2, CCNB1, CCND1, CCR1, CCR2, CCR5, CD151, CD19, CD247, CD44, CD79A,
CD79B, CDC25B, CDC25C, CDC37, CDC6, CDC7, CDCA5, CDCA8, CDH1, CDK1, CDK2, CDK4, CDK5, CDK7, CDK8, CDK9, CDKN1A, CDKN1B, CDKN2A, CDKN2AIP, CDKN2C, CDT1, CEBPB, CENPA, CEP152,
CFL1, CFL2, CFTR, CHAF1A, CHAT, CHD9, CHEK1, CHEK2, CHRNA4, CHUK, CITED1, CITED2, CKS1B, CLDN4, CLDN7, CLEC1B, CLK1, COP1, CR2, CREB1, CREM, CRKL, CRTC2, CRYAB, CSF1R,
CSF2, CSK, CSN2, CSNK2A1, CSNK2B, CTDP1, CTNNB1, CTPS1, CTTN, CUEDC2, CYP11A1, CYP2B6, CYTH1, DAB1, DAG1, DAXX, DCLRE1C, DEGS1, DEK, DGKQ, DHX9, DLG1, DLG4, DLX3, DOCK1,
DOK1, DOK3, DOK6, DPYSL2, DUSP1, DUSP10, DUSP3, DUSP4, DUSP6, DYNLT1, EFNB3, EGF, EGFR, EIF2AK2, EIF2S1, EIF4E, EIF4EBP1, EIF4G2, ELAVL1, ELK1, ENG, EP300, EPHA2, EPM2A, EPOR,
EPS8, ERBB2, ERBB3, ERBB4, ESR1, ESR2, ETS1, ETS2, ETV5, EXO1, EZR, FADD, FAS, FBXW7, FEN1, FER, FGFR1, FGFR2, FHIT, FLNA, FLOT2, FLT3, FMR1, FOS, FOSL1,
FOXO1, FOXO3, FOXP3, FPR1, FYN, GABRA1, GAS2L3, GCM1, GFAP, GGA1, GGA2, GGA3, GHR, GJA1, GLP1R, GMNN, GNA12, GNAS, GP6, GRB10, GRB2, GRB7, GRK2, GSK3A, GSK3B,
GTF3C1, GUCY2C, H2AX, H3-3A, H3-4, H3C2, HAVCR1, HAX1, HDAC2, HEXIM1, HFE, HIPK1, HIRIP3, HK2, HMGA2, HMGN1, HMOX1, HNRNPA1, HNRNPU, HSF4, HSH2D, HSP90AA1, HSP90AB1, HSPA5, HSPA9,
HSPB1, HSPB2, HSPB6, HSPB8, HTATSF1, HTT, IFN1@, IFNAR2, IGF1, IGF2R, IGFBP1, IGFBP3, IKBKB, IKBKE, IL13, IL17A, IL2, IL23R, IL2RA, IL2RB, IL4, IL6, INPP5D, INSR, IQGAP1,
IRAK1, IRF1, IRF3, IRF7, IRF8, IRS1, ITGA3, ITGA6, ITGAV, ITGB3, ITGB4, ITPK1, IWS1, JAK1, JAK2, JAK3, JUN, KAT7, KCNIP3, KDM1A, KDR, KEAP1, KHDRBS1, KIF23, KIF5B,
KIR2DL1, KIT, KITLG, KPNA1, KRT17, KSR1, LASP1, LAT, LAT2, LATS1, LATS2, LCK, LCP1, LCP2, LDHA, LGALS3, LHX3, LIMK1, LIMK2, LMTK2, LONP1, LRP1, LRP5, LRP6, LRRFIP1,
LRRK2, LYN, MADD, MAF1, MAP2, MAP2K2, MAP2K3, MAP2K4, MAP3K11, MAP3K7, MAPK1, MAPK14, MAPK3, MAPK8, MAPK9, MAPKAPK2, MAPT, MARK2, MAVS, MCM2, MCM7, MDC1, MDM2, MECP2, MEF2C,
MET, MIR17, MKI67, MKNK1, MMP1, MMP14, MMP3, MMP9, MPL, MPLKIP, MRE11, MSH6, MSN, MST1, MST1R, MT-CO2, MTOR, MUC5AC, MYB, MYBPC3, MYC, MYL12B, NAA50, NBN, NCF1,
NCK1, NCOA2, NCOA3, NDC80, NEFH, NEK2, NF2, NFAT5, NFATC2, NFATC3, NFATC4, NFE2L2, NFKB1, NFKBIA, NFYA, NHEJ1, NISCH, NLK, NME1, NOS2, NOS3, NOTCH1, NOXO1, NPHS1, NPM1,
NPPA, NR1H2, NR1H3, NR1I2, NR1I3, NR3C1, NR5A1, NRP1, NTN1, NTRK1, OPHN1, OPTN, OSTF1, P2RX7, P2RY12, P2RY2, PAF1, PAGE4, PAK1, PAK2, PAXIP1, PBK, PCGF2, PCIF1, PCNA,
PCNT, PCSK9, PDCD1, PDCD4, PDGFRA, PDGFRB, PDHA1, PDX1, PGR, PIK3CA, PIK3CB, PIK3CD, PIK3CG, PIK3R1, PIK3R2, PIN1, PINK1, PKD2, PKM, PKMYT1, PKP2, PLA2G4A, PLAUR, PLCG1, PLCG2,
PLD2, PLK1, PLK3, PLK4, PLN, PLXNB1, PNKP, POLH, POLL, POU5F1, PPA1, PPARA, PPARD, PPARG, PPM1D, PPP1CB, PPP1R12A, PPP1R2B, PPP1R8, PPP2CA, PPP2R1A, PPP2R1B, PPP4C, PRKAA1, PRKAB1,
PRKACA, PRKCA, PRKCD, PRKCE, PRKCQ, PRKCZ, PRKDC, PRP4K, PRPF19, PRPF31, PRPF6, PSAT1, PSEN1, PSMB7, PSMD9, PTEN, PTGS2, PTK2, PTK2B, PTK6, PTP4A3, PTPA, PTPN1, PTPN11, PTPN6,
PTPRE, PTPRJ, PTPRM, PXN, RAB11A, RAB11FIP1, RAB4A, RAC1, RACGAP1, RACK1, RAD17, RAD18, RAD50, RAD52, RAF1, RAN, RANBP1, RANBP2, RANGAP1, RAPGEF2, RASSF2, RB1, RB1CC1, RBBP8, RBM17,
RCAN1, RDX, RELA, RELB, RET, RGL2, RGS3, RICTOR, RIGI, RILP, RIPK1, RMDN3, RMI1, RMI2, RN7SK, RNF2, RNF8, ROCK1, ROCK2, ROS1, RPA1, RPA2, RPS6, RPS6KA1, RPS6KA3,
RPS6KA5, RPS6KB1, RPSA, RPTOR, RTF1, S1PR1, S1PR4, SAG, SAMHD1, SAV1, SEC23A, SEMA5A, SERPINA1, SERPINB5, SERPINF1, SETD7, SF3B1, SFN, SGK1, SH2B3, SH3BP5, SHC1, SIK2, SIRT1, SIRT2,
SIRT6, SKP1, SLBP, SLC10A1, SLC11A1, SLC12A3, SLC3A2, SLC40A1, SLC4A1, SMAD1, SMAD2, SMAD3, SMAD4, SMARCA4, SMARCA5, SMC1A, SMG5, SMG7, SNAI1, SNAP23, SNCA, SOCS3, SORL1, SOS1, SOX9,
SP1, SPHK2, SPI1, SPNS2, SPP1, SPRY2, SPTAN1, SPTBN1, SPTLC1, SQSTM1, SRC, SRPK1, SRPK2, SRSF1, SRY, SSTR2, STAP2, STAR, STAT1, STAT2, STAT3, STAT5A, STAT5B, STAT6, STIM1,
STING1, STK11, STK3, STMN1, STUB1, SUMO1, SUPT5H, SYK, SYT6, TAB1, TAOK1, TAOK2, TARDBP, TBC1D1, TBC1D4, TBX2, TCF3, TCF7, TERC, TFAM, TFF1, TFF3, TGFB1, TGFB2, TH,
TIFA, TIGIT, TK2, TLR2, TLR4, TNF, TNFRSF10A, TNK2, TNNC1, TNNI1, TNNI3, TNS1, TNS2, TOLLIP, TOP1, TOP2A, TOX3, TP53, TP53BP1, TP63, TP73, TPM1, TPO, TRADD, TRAF1,
TRAF6, TRGV9, TRIM8, TRIP6, TRPC1, TRPC3, TRPC4, TSC2, TTBK1, TTK, TUBG1, U2AF1, U2AF2, UBE2A, UBE2I, UBE2J1, UBE3A, UBE4B, UGCG, UGT1A1, UHRF2, ULK1, UPF1, USP7, UTRN,
VAMP2, VASP, VAV1, VCL, VDAC1, VEGFA, VHL, VRK1, WAS, WASL, WDR1, WNK1, WNT3, WRN, WWOX, XIAP, XRCC1, YAP1, YWHAB, YWHAG, YWHAQ, YWHAZ, ZAP70, ZC3HC1, ZFP36,
ZNF692
